dolichyl-phosphate beta-glucosyltransferase activity
Schizosaccharomyces pombe, Gene Ontology annotations

Catalysis of the reaction: UDP-glucose + dolichyl phosphate = UDP + dolichyl beta-D-glucosyl phosphate.

Identifier: GO:0004581
Parent terms: is a UDP-glucosyltransferase activity
Aspect: molecular function
Evidence codes: IBA biological aspect of ancestor; IDA direct assay; IEA electronic annotation; ISS sequence or structural similarity

Genes annotated directly (1):
- alg5 (dolichyl-phosphate beta-glucosyltransferase Alg5): enables, IDA (part of dolichol-linked oligosaccharide biosynthetic process) PMID:27587357; IEA; ISS; IBA
